GO term: serine-type carboxypeptidase activity
Species: Xenopus tropicalis
Database: Gene Ontology annotations
Description: Catalysis of the hydrolysis of a single C-terminal amino acid residue from the C-terminus of a polypeptide chain by a catalytic mechanism that involves a catalytic triad consisting of a serine nucleophile that is activated by a proton relay involving an acidic residue (e.g. aspartate or glutamate) and a basic residue (usually histidine).
Identifier: GO:0004185
Synonyms: serine carboxypeptidase activity
Parent terms: is a carboxypeptidase activity; is a serine-type exopeptidase activity
Aspect: molecular function
Evidence codes: IBA biological aspect of ancestor; IEA electronic annotation

Genes annotated directly (4):
- cpvl (carboxypeptidase, vitellogenic-like): enables, IEA; IBA
- ctsa (cathepsin A): enables, IEA; IBA
- prcp (prolylcarboxypeptidase): enables, IEA
- scpep1 (serine carboxypeptidase 1): enables, IEA; IBA
